Organism: Homo sapiens
Source: Enrichr library Azimuth Cell Types 2021
Set type: marker genes of a cell type
Resource: https://azimuth.hubmapconsortium.org/

Genes (16):
- IL1B (interleukin 1 beta)
- G0S2 (G0/G1 switch 2)
- S100A8 (S100 calcium binding protein A8)
- CTSS (cathepsin S)
- LYZ (lysozyme)
- MS4A6A (membrane spanning 4-domains A6A)
- FCN1 (ficolin 1)
- VCAN (versican)
- CTSD (cathepsin D)
- CSF3R (colony stimulating factor 3 receptor)
- CD14 (CD14 molecule)
- S100A12 (S100 calcium binding protein A12)
- CD300E (CD300e molecule)
- CD99 (CD99 molecule (Xg blood group))
- METTL9 (methyltransferase 9, His-X-His N1(pi)-histidine)
- S100A9 (S100 calcium binding protein A9)

Gene list: CD14+ Monocyte CL0002057
